ZNF316 (zinc finger protein 316)
Homo sapiens, TransmiR v3, ChIP-seq

Level 1: binding at a predicted promoter (204):
hsa-let-7a-2, hsa-let-7i, hsa-mir-1-2, hsa-mir-100, hsa-mir-10395, hsa-mir-10398, hsa-mir-10401, hsa-mir-10523, hsa-mir-10526, hsa-mir-10a, hsa-mir-1179, hsa-mir-1200, hsa-mir-12116, hsa-mir-12118, hsa-mir-12119, hsa-mir-12122, hsa-mir-12124, hsa-mir-12127, hsa-mir-12128, hsa-mir-12131, hsa-mir-12136, hsa-mir-1228, hsa-mir-1231, hsa-mir-1250, hsa-mir-125b-1,
hsa-mir-1260b, hsa-mir-1273h, hsa-mir-1282, hsa-mir-1285-1, hsa-mir-1302-5, hsa-mir-133a-1, hsa-mir-138-1, hsa-mir-141, hsa-mir-146b, hsa-mir-1470, hsa-mir-1538, hsa-mir-15a, hsa-mir-16-1, hsa-mir-1825, hsa-mir-185, hsa-mir-1913, hsa-mir-200c, hsa-mir-21, hsa-mir-2278, hsa-mir-23b, hsa-mir-24-1, hsa-mir-27b, hsa-mir-2909, hsa-mir-29b-2, hsa-mir-29c,
hsa-mir-3064, hsa-mir-30c-1, hsa-mir-30e, hsa-mir-3127, hsa-mir-3134, hsa-mir-3135a, hsa-mir-3137, hsa-mir-3160-1, hsa-mir-3176, hsa-mir-32, hsa-mir-3200, hsa-mir-320b-1, hsa-mir-320b-2, hsa-mir-338, hsa-mir-33a, hsa-mir-3613, hsa-mir-3648-1, hsa-mir-3649, hsa-mir-3667, hsa-mir-3675, hsa-mir-3678, hsa-mir-3679, hsa-mir-3684, hsa-mir-3686, hsa-mir-3688-1,
hsa-mir-369, hsa-mir-3692, hsa-mir-3714, hsa-mir-377, hsa-mir-378f, hsa-mir-3907, hsa-mir-3924, hsa-mir-3939, hsa-mir-409, hsa-mir-410, hsa-mir-412, hsa-mir-4271, hsa-mir-4315-1, hsa-mir-4425, hsa-mir-4427, hsa-mir-4436a, hsa-mir-4436b-2, hsa-mir-4464, hsa-mir-4483, hsa-mir-4484, hsa-mir-4492, hsa-mir-4496, hsa-mir-449a, hsa-mir-449b, hsa-mir-449c,
hsa-mir-4511, hsa-mir-4514, hsa-mir-4515, hsa-mir-4516, hsa-mir-4638, hsa-mir-4645, hsa-mir-4650-1, hsa-mir-4659a, hsa-mir-4664, hsa-mir-4667, hsa-mir-4669, hsa-mir-4671, hsa-mir-4672, hsa-mir-4683, hsa-mir-4696, hsa-mir-4709, hsa-mir-4710, hsa-mir-4715, hsa-mir-4720, hsa-mir-4734, hsa-mir-4765, hsa-mir-4779, hsa-mir-4804, hsa-mir-484, hsa-mir-486-1,
hsa-mir-5004, hsa-mir-5010, hsa-mir-5047, hsa-mir-5087, hsa-mir-5092, hsa-mir-5186, hsa-mir-5188, hsa-mir-5191, hsa-mir-541, hsa-mir-548aa-2, hsa-mir-548ae-1, hsa-mir-548aq, hsa-mir-548at, hsa-mir-548c, hsa-mir-548o, hsa-mir-548s, hsa-mir-548x, hsa-mir-554, hsa-mir-5587, hsa-mir-564, hsa-mir-5690, hsa-mir-5695, hsa-mir-5698, hsa-mir-581, hsa-mir-582,
hsa-mir-6074, hsa-mir-6077, hsa-mir-6081, hsa-mir-6084, hsa-mir-612, hsa-mir-6131, hsa-mir-6132, hsa-mir-624, hsa-mir-635, hsa-mir-641, hsa-mir-6506, hsa-mir-6515, hsa-mir-6529, hsa-mir-656, hsa-mir-657, hsa-mir-661, hsa-mir-6721, hsa-mir-6724-1, hsa-mir-6724-2, hsa-mir-6724-3, hsa-mir-6728, hsa-mir-6762, hsa-mir-6771, hsa-mir-6779, hsa-mir-6785,
hsa-mir-6786, hsa-mir-6790, hsa-mir-6791, hsa-mir-6796, hsa-mir-6802, hsa-mir-6803, hsa-mir-6804, hsa-mir-6809, hsa-mir-6815, hsa-mir-6825, hsa-mir-6829, hsa-mir-6833, hsa-mir-6835, hsa-mir-6842, hsa-mir-6847, hsa-mir-6885, hsa-mir-7-1, hsa-mir-7-2, hsa-mir-7109, hsa-mir-7157, hsa-mir-7161, hsa-mir-7851, hsa-mir-7973-2, hsa-mir-7976, hsa-mir-8063,
hsa-mir-8075, hsa-mir-8089, hsa-mir-9898, hsa-mir-9903

Level 2: binding at a promoter supported by high-throughput data (56):
hsa-mir-3945 hsa-mir-4292 hsa-mir-6868 hsa-mir-296 hsa-mir-140 hsa-mir-6133 hsa-mir-1322 hsa-mir-6513 hsa-mir-548ac hsa-mir-3163 hsa-mir-593 hsa-mir-148a hsa-mir-591 hsa-mir-6748 hsa-mir-4668 hsa-mir-4458 hsa-mir-6875 hsa-mir-6735 hsa-mir-636 hsa-mir-4727 hsa-mir-6734 hsa-mir-4435-1 hsa-mir-570 hsa-mir-4726 hsa-mir-1307
hsa-mir-586 hsa-mir-1303 hsa-mir-553 hsa-mir-6838 hsa-mir-301b hsa-mir-6883 hsa-mir-555 hsa-mir-22 hsa-mir-4677 hsa-mir-4657 hsa-mir-3165 hsa-mir-6816 hsa-mir-4435-2 hsa-mir-6759 hsa-mir-761 hsa-mir-6516 hsa-mir-6866 hsa-mir-4749 hsa-mir-567 hsa-mir-4658 hsa-mir-6500 hsa-mir-5585 hsa-mir-6844 hsa-mir-6867 hsa-mir-5089
hsa-mir-4781 hsa-mir-130b hsa-mir-298 hsa-mir-4421 hsa-mir-6729 hsa-mir-6884
